# positive regulation of PERK-mediated unfolded protein response (GO:1903899)

Organism: Homo sapiens
Source: miEAA, GO Annotations indirect mature

microRNAs (85):
hsa-miR-4695-5p, hsa-miR-4635, hsa-miR-1827, hsa-miR-212-5p, hsa-miR-6086, hsa-miR-7703, hsa-miR-4497, hsa-miR-3664-5p, hsa-miR-6788-5p, hsa-miR-4522, hsa-miR-6789-3p, hsa-miR-558, hsa-miR-3122, hsa-miR-4775, hsa-miR-552-5p, hsa-miR-3130-3p, hsa-miR-143-3p, hsa-miR-6510-3p, hsa-miR-652-3p, hsa-miR-24-3p, hsa-miR-580-5p, hsa-miR-6888-3p, hsa-miR-887-5p, hsa-miR-335-5p, hsa-miR-1228-3p,
hsa-miR-155-5p, hsa-miR-92a-3p, hsa-let-7b-5p, hsa-miR-3689b-3p, hsa-miR-4325, hsa-miR-450a-1-3p, hsa-miR-650, hsa-miR-590-3p, hsa-miR-6840-3p, hsa-miR-30c-2-3p, hsa-miR-3689a-3p, hsa-miR-3612, hsa-miR-191-5p, hsa-miR-92b-3p, hsa-miR-3689c, hsa-miR-583, hsa-miR-455-3p, hsa-miR-6779-5p, hsa-miR-377-5p, hsa-miR-6499-3p, hsa-miR-335-3p, hsa-miR-342-3p, hsa-miR-665, hsa-miR-150-5p, hsa-miR-4284,
hsa-miR-1273h-5p, hsa-miR-4252, hsa-miR-3160-3p, hsa-miR-4524a-3p, hsa-miR-4487, hsa-miR-1305, hsa-miR-1910-3p, hsa-miR-4257, hsa-miR-3120-5p, hsa-miR-3913-5p, hsa-miR-95-3p, hsa-miR-6513-5p, hsa-miR-6807-5p, hsa-miR-367-3p, hsa-miR-197-3p, hsa-miR-615-3p, hsa-miR-4708-5p, hsa-miR-2467-3p, hsa-miR-363-3p, hsa-miR-4770, hsa-miR-328-3p, hsa-miR-193b-3p, hsa-miR-545-5p, hsa-miR-6088, hsa-miR-4804-3p,
hsa-miR-25-3p, hsa-miR-30c-1-3p, hsa-miR-186-3p, hsa-miR-331-3p, hsa-miR-32-5p, hsa-miR-30b-3p, hsa-miR-6780a-5p, hsa-miR-6511a-5p, hsa-miR-4720-3p, hsa-miR-6516-5p
